Organism: Bos taurus
Source: miRecords validated targets

Validated targets (2):
- IGF2BP3 (insulin like growth factor 2 mRNA binding protein 3): PMID 19170227
- SMARCC1 (SWI/SNF related, matrix associated, actin dependent regulator of chromatin subfamily c member 1): PMID 19170227

microRNA: bta-miR-208
